telomere maintenance via recombination
Caenorhabditis elegans, Gene Ontology annotations

Any recombinational process that contributes to the maintenance of proper telomeric length.

Identifier: GO:0000722
Parent terms: is a telomere maintenance; is a mitotic recombination
Aspect: biological process
Evidence codes: IBA biological aspect of ancestor

Genes annotated directly (1):
- rad-50 (DNA repair protein rad-50;Zinc-hook domain-containing protein): involved in, IBA
